Organism: Rattus norvegicus
Source: Gene Ontology annotations
Aspect: biological process
Evidence codes: IBA biological aspect of ancestor; IDA direct assay; IEA electronic annotation; IEP expression pattern; ISO sequence orthology; ISS sequence or structural similarity; TAS traceable author statement

Genes annotated directly (4):
- Hmgcll1 (3-hydroxy-3-methylglutaryl-CoA lyase like 1): involved in, ISS; IBA; IEA; ISO
- Hmgcs2 (3-hydroxy-3-methylglutaryl-CoA synthase 2): involved in, IEP PMID:12399220; TAS PMID:8097464; IEA; ISO
- Hmgcl (3-hydroxy-3-methylglutaryl-CoA lyase): involved in, IDA PMID:2573547; IBA; ISO
- Slc27a5 (solute carrier family 27 member 5): acts upstream of or within, ISO

GO term: ketone body biosynthetic process
The chemical reactions and pathways resulting in the formation of ketone bodies, any one of the three substances: acetoacetate, D-3-hydroxybutyrate (beta-hydroxybutyrate) or acetone. Biosynthesis involves the formation of hydroxymethylglutaryl-CoA, which is cleaved to acetate and acetyl-CoA.
Identifier: GO:0046951
Synonyms: ketogenesis; ketone body anabolism; ketone body biosynthesis; ketone body formation; ketone body synthesis
Parent terms: is a small molecule biosynthetic process; is a fatty acid derivative biosynthetic process
